Organism: Homo sapiens
Source: miEAA, GO Annotations indirect mature

microRNAs (53):
hsa-miR-122-3p, hsa-miR-1247-3p, hsa-miR-1285-5p, hsa-miR-1304-3p, hsa-miR-1306-5p, hsa-miR-188-5p, hsa-miR-193a-3p, hsa-miR-193b-3p, hsa-miR-1976, hsa-miR-204-5p, hsa-miR-211-5p, hsa-miR-219b-3p, hsa-miR-26b-5p, hsa-miR-302f, hsa-miR-3190-5p, hsa-miR-34a-5p, hsa-miR-3614-5p, hsa-miR-3689d, hsa-miR-377-5p, hsa-miR-3925-3p, hsa-miR-3926, hsa-miR-4279, hsa-miR-455-3p, hsa-miR-4642, hsa-miR-4668-3p,
hsa-miR-4698, hsa-miR-4714-3p, hsa-miR-4722-3p, hsa-miR-4740-3p, hsa-miR-498-5p, hsa-miR-515-5p, hsa-miR-5197-5p, hsa-miR-519e-5p, hsa-miR-548s, hsa-miR-605-5p, hsa-miR-6086, hsa-miR-6134, hsa-miR-627-3p, hsa-miR-629-3p, hsa-miR-6499-3p, hsa-miR-6500-3p, hsa-miR-6516-5p, hsa-miR-6727-3p, hsa-miR-6747-3p, hsa-miR-6807-5p, hsa-miR-6832-3p, hsa-miR-6851-5p, hsa-miR-6866-3p, hsa-miR-6870-3p, hsa-miR-6880-5p,
hsa-miR-766-3p, hsa-miR-7847-3p, hsa-miR-8063

microRNA set: regulation of response to DNA damage checkpoint signaling (GO:1902153)
